# cAMP-dependent protein kinase regulator activity

Organism: Xenopus tropicalis
Source: Gene Ontology annotations
Aspect: molecular function
Evidence codes: IEA electronic annotation

Modulation of the activity of the enzyme cAMP-dependent protein kinase.

Genes annotated directly: enables, IEA (4):
- prkar1a (protein kinase cAMP-dependent type I regulatory subunit alpha)
- prkar1b (protein kinase, cAMP-dependent, regulatory subunit type I beta)
- prkar2a (protein kinase, cAMP-dependent, regulatory subunit type II alpha)
- prkar2b (protein kinase, cAMP-dependent, regulatory subunit type II beta)

Further genes annotated to more specific terms (4):
pkib, pkia, LOC101733718, pkig

Identifier: GO:0008603
Synonyms: 3',5' cAMP-dependent protein kinase regulator activity; 3',5'-cAMP-dependent protein kinase regulator activity; adenosine 3',5'-cyclophosphate-dependent protein kinase regulator activity; cyclic AMP-dependent protein kinase regulator activity
Parent terms: is a protein kinase regulator activity
Child terms with annotated genes: cAMP-dependent protein kinase inhibitor activity (8)
